Organism: Homo sapiens
Source: TFLink, small- and large-scale evidence (part 1 of 2)

Targets (6175):
AAMDC, AAR2, AARS1, AARS2, AARSD1, AASDH, ABCA6, ABCA7, ABCA8, ABCB7, ABCB8, ABCC4, ABCD3, ABCE1, ABHD10, ABHD12, ABHD13, ABHD14A-ACY1, ABHD14B, ABHD16A, ABHD17A, ABHD17B, ABHD18, ABHD2, ABHD5,
ABI1, ABITRAM, ABL1, ABL2, ABRAXAS2, ABT1, ABTB1, ACAA1, ACAA2, ACACA, ACAD10, ACAD11, ACAD9, ACADM, ACADSB, ACAP2, ACBD3, ACBD5, ACBD6, ACCS, ACE, ACER3, ACHE, ACIN1, ACKR1,
ACKR2, ACO2, ACOT13, ACOT7, ACOT8, ACOX1, ACOX3, ACP1, ACP2, ACSL4, ACSM4, ACTB, ACTL6A, ACTMAP, ACTR1A, ACTR1B, ACTR2, ACTR3, ACTR3B, ACTR3C, ACTR6, ACTRT3, ACVRL1, ACYP1, ACYP2,
ADAM15, ADAM17, ADAM8, ADAM9, ADAMTS14, ADAMTS3, ADAMTS4, ADAMTS6, ADAMTSL4, ADAP1, ADAP2, ADAR, ADARB1, ADAT2, ADAT3, ADCK1, ADCY7, ADGRA2, ADGRE2, ADGRG1, ADGRG3, ADGRL1, ADGRV1, ADH5, ADHFE1,
ADIPOR1, ADK, ADNP, ADO, ADPRS, AEN, AFF1, AFF4, AFG1L, AFG2A, AFG2B, AFMID, AFTPH, AGA, AGAP1, AGAP3, AGAP6, AGBL3, AGBL5, AGFG1, AGFG2, AGL, AGO1, AGO3, AGPAT1,
AGPAT3, AGPAT4, AGPS, AHDC1, AHI1, AHSA2P, AHSP, AIDA, AIFM1, AIFM2, AIG1, AIM2, AIMP1, AIP, AIRIM, AJUBA, AK3, AKAP1, AKAP10, AKAP3, AKAP8L, AKAP9, AKIRIN2, AKNA, AKR1A1,
AKR1D1, AKR7A2, AKT1S1, ALDH1A2, ALDH2, ALDH6A1, ALDH9A1, ALDOA, ALDOC, ALG1, ALG10, ALG10B, ALG11, ALG13, ALG2, ALG3, ALG5, ALG8, ALG9, ALKBH1, ALKBH3, ALKBH5, ALKBH6, ALKBH7, ALKBH8,
ALOX12, ALPL, AMACR, AMBRA1, AMD1, AMIGO2, AMMECR1, AMN1, AMZ2, ANAPC1, ANAPC10, ANAPC13, ANAPC15, ANAPC16, ANAPC5, ANAPC7, ANGEL2, ANGPT1, ANGPTL4, ANGPTL6, ANK3, ANKHD1, ANKHD1-EIF4EBP3, ANKIB1, ANKLE2,
ANKMY2, ANKRA2, ANKRD10, ANKRD13A, ANKRD13C, ANKRD13C-DT, ANKRD13D, ANKRD17, ANKRD23, ANKRD24, ANKRD28, ANKRD31, ANKRD33, ANKRD34A, ANKRD36B, ANKRD37, ANKRD39, ANKRD40, ANKRD42, ANKRD45, ANKRD50, ANKRD54, ANKRD9, ANKS1A, ANLN,
ANO10, ANO6, ANO8, ANP32A, ANP32B, ANP32E, ANTXR2, ANXA1, ANXA11, ANXA2, ANXA2R, ANXA4, AOC1, AP1AR, AP1G1, AP1M2, AP1S2, AP2A1, AP2B1, AP2M1, AP3B1, AP3B2, AP3S1, AP3S2, AP4B1,
AP4E1, AP4M1, AP4S1, AP5M1, AP5S1, AP5Z1, APAF1, APBA3, APBB2, APBB3, APC, APEH, APEX1, APH1B, APIP, APLNR, APOBR, APOC1, APOC2, APOE, APOLD1, APOM, APOOL, APPBP2, APTX,
AQP7, ARAF, ARAP1, ARAP3, ARB2A, AREL1, ARF1, ARF4, ARF6, ARFGAP2, ARFGAP3, ARFGEF1, ARFGEF2, ARFIP1, ARFIP2, ARGLU1, ARHGAP1, ARHGAP11B, ARHGAP12, ARHGAP18, ARHGAP19, ARHGAP21, ARHGAP25, ARHGAP4, ARHGAP5,
ARHGAP6, ARHGAP9, ARHGDIA, ARHGDIB, ARHGEF1, ARHGEF19, ARHGEF2, ARHGEF25, ARHGEF37, ARHGEF6, ARID1A, ARID1B, ARID2, ARID3A, ARID3B, ARID4A, ARID4B, ARIH1, ARK2N, ARL1, ARL14EP, ARL15, ARL16, ARL4A, ARL5A,
ARL5B, ARL6IP5, ARL6IP6, ARMC1, ARMC10, ARMC8, ARMCX3, ARMCX5, ARMH3, ARMH4, ARPC2, ARPC4, ARPC4-TTLL3, ARPC5, ARPC5L, ARRB1, ARRDC2, ARRDC3, ARV1, ASAH1, ASB3, ASB7, ASCC3, ASF1A, ASF1B,
ASH1L, ASH2L, ASMTL, ASPH, ASPM, ASPSCR1, ASXL1, ATAD2, ATAD2B, ATAD3A, ATAD3B, ATAD5, ATE1, ATF1, ATF2, ATF3, ATF4, ATF5, ATF6, ATF6B, ATF7IP, ATG10, ATG101, ATG12, ATG13,
ATG14, ATG2A, ATG3, ATG4A, ATG4B, ATG4C, ATG5, ATG9A, ATG9B, ATIC, ATL1, ATL2, ATL3, ATM, ATN1, ATOSB, ATOX1, ATP11B, ATP13A1, ATP13A3, ATP13A4, ATP1A1, ATP1B3, ATP23, ATP2A2,
ATP2B1, ATP2B4, ATP2C1, ATP5F1A, ATP5F1B, ATP5F1E, ATP5IF1, ATP5MC1, ATP5MC2, ATP5MC3, ATP5MF, ATP5MF-PTCD1, ATP5MG, ATP5MK, ATP5PB, ATP5PD, ATP5PF, ATP5PO, ATP6AP1, ATP6AP1L, ATP6V0A1, ATP6V0A2, ATP6V0C, ATP6V0D1, ATP6V0E2,
ATP6V1A, ATP6V1B2, ATP6V1C1, ATP6V1D, ATP6V1E1, ATP6V1F, ATP6V1G1, ATP6V1G2, ATP6V1G2-DDX39B, ATP6V1H, ATP7B, ATP8A1, ATP8B2, ATP9B, ATPSCKMT, ATR, ATRAID, ATRX, ATXN10, ATXN2, ATXN2L, ATXN7, ATXN7L1, ATXN7L3, ATXN7L3B,
AUNIP, AUP1, AURKA, AURKAIP1, AURKB, AVPI1, AXDND1, AXL, AZIN1, AZU1, B2M, B3GALNT2, B3GALT6, B3GNT5, B4GALT1, B4GALT3, B9D2, BABAM1, BAD, BAG2, BAG3, BAG4, BAG6, BAHCC1, BAHD1,
BAIAP3, BANF1, BAP1, BAP18, BATF, BATF2, BAX, BAZ1A, BAZ1B, BAZ2B, BBLN, BBOF1, BBS1, BBS10, BBS4, BBX, BCAP29, BCAP31, BCAR1, BCAR3, BCAS2, BCAT1, BCAT2, BCCIP, BCDIN3D,
BCKDHA, BCKDK, BCL10, BCL2, BCL2L13, BCL2L2, BCL3, BCL6, BCL7A, BCL7B, BCL7C, BCL9, BCLAF1, BCOR, BDP1, BECN1, BEND3, BEND6, BEST1, BET1L, BFAR, BHLHE40, BICD2, BICRAL, BIRC2,
BIRC6, BKGD, BLCAP, BLM, BLOC1S1, BLOC1S2, BLOC1S3, BLOC1S5, BLOC1S5-TXNDC5, BLOC1S6, BLTP1, BLTP2, BLTP3A, BLTP3B, BLVRA, BLZF1, BMERB1, BMI1, BMP10, BMP2K, BMPR1A, BMS1, BNIP1, BNIP2, BOD1L1,
BOLA1, BOLA3, BOP1, BORCS7, BORCS7-ASMT, BORCS8, BPGM, BPTF, BRAF, BRAP, BRAT1, BRCA1, BRCA2, BRCC3, BRD1, BRD2, BRD7, BRD8, BRF2, BRI3BP, BRIP1, BRIX1, BRK1, BRME1, BROX,
BRPF1, BRPF3, BRSK1, BRWD1, BSDC1, BSG, BTAF1, BTBD1, BTBD10, BTBD19, BTF3, BTF3L4, BTG1, BTG2, BTK, BTN2A2, BTN3A2, BUB1, BUB1B, BUB3, BUD13, BUD23, BYSL, BZW2, C10orf71,
C11orf24, C11orf65, C11orf71, C11orf96, C11orf98, C12orf43, C12orf56, C12orf57, C12orf60, C12orf76, C14orf119, C14orf93, C15orf40, C15orf61, C16orf46, C16orf95, C17orf100, C17orf58, C17orf75, C18orf21, C18orf54, C19orf12, C19orf25, C19orf38, C19orf47,
C19orf48P, C19orf81, C19orf84, C1D, C1GALT1C1, C1orf116, C1orf167, C1orf174, C1orf216, C1orf50, C1orf53, C1orf74, C1QL4, C1RL, C21orf58, C22orf46P, C2CD2, C2CD2L, C2CD3, C2CD5, C2orf42, C2orf68, C2orf92, C3AR1, C3orf38,
C3orf70, C3orf86P, C4A, C4orf33, C4orf46, C5AR2, C5orf15, C5orf34, C5orf63, C6orf120, C6orf52, C6orf62, C7orf25, C8G, C8orf33, C8orf44, C8orf88, C9, C9orf43, CA11, CA13, CAAP1, CAB39L, CACNA1A, CACYBP,
CAGE1, CALCOCO1, CALM1, CALM2, CALM3, CALR, CALU, CAMK2N1, CAMKK1, CAMKK2, CAMKMT, CAND1, CAND2, CANX, CAP1, CAPG, CAPN12, CAPN2, CAPNS1, CAPRIN1, CAPS2, CAPZA1, CAPZA2, CAPZB, CARD19,
CARD6, CARD8, CARF, CARINH, CARM1, CARS1, CASC3, CASP10, CASP2, CASP3, CASP8, CASS4, CASZ1, CAT, CATSPERD, CAVIN2, CBFA2T2, CBFA2T3, CBFB, CBLIF, CBLL1, CBX2, CBX3, CBX4, CBX5,
CBX6, CBX8, CC2D1A, CCAR1, CCAR2, CCDC106, CCDC12, CCDC121, CCDC124, CCDC125, CCDC136, CCDC137, CCDC142, CCDC148, CCDC15, CCDC163, CCDC167, CCDC169, CCDC171, CCDC174, CCDC186, CCDC187, CCDC192, CCDC22, CCDC25,
CCDC43, CCDC47, CCDC50, CCDC51, CCDC57, CCDC59, CCDC6, CCDC66, CCDC7, CCDC71, CCDC71L, CCDC74A, CCDC77, CCDC78, CCDC8, CCDC80, CCDC83, CCDC85B, CCDC86, CCDC88A, CCDC88C, CCDC9, CCDC90B, CCDC91, CCDC97,
CCL25, CCL26, CCL27, CCM2, CCNA2, CCNB1IP1, CCNB2, CCND2, CCND3, CCNE1, CCNE2, CCNF, CCNG1, CCNG2, CCNH, CCNI, CCNK, CCNL1, CCNL2, CCNT1, CCNT2, CCNY, CCP110, CCRL2, CCSAP,
CCSER2, CCT2, CCT3, CCT4, CCT5, CCT6A, CCT6B, CCZ1B, CD151, CD164, CD22, CD226, CD24, CD2BP2, CD3D, CD3G, CD53, CD55, CD58, CD59, CD63, CD7, CD70, CD80, CDADC1,
CDC123, CDC16, CDC20, CDC23, CDC25C, CDC26, CDC27, CDC37, CDC37L1, CDC42BPA, CDC42BPG, CDC42EP1, CDC42EP4, CDC42SE1, CDC45, CDC50A, CDC6, CDC7, CDC73, CDCA2, CDCA3, CDCA4, CDCA7, CDCA8, CDHR2,
CDHR3, CDIN1, CDK1, CDK11B, CDK13, CDK17, CDK19, CDK5R1, CDK5RAP1, CDK5RAP2, CDK5RAP3, CDK6, CDK8, CDKAL1, CDKL1, CDKL3, CDKN1B, CDKN1C, CDKN2AIP, CDKN2C, CDKN2D, CDNF, CDR2, CDS2, CDT1,
CDV3, CEBPG, CEBPZ, CEBPZOS, CELF1, CELSR3, CENATAC, CENPF, CENPH, CENPK, CENPL, CENPM, CENPO, CENPP, CENPQ, CENPT, CENPU, CENPV, CENPW, CEP120, CEP135, CEP170, CEP192, CEP20, CEP250,
CEP295, CEP350, CEP43, CEP44, CEP57, CEP63, CEP70, CEP76, CEP83, CEP85L, CEP95, CEPT1, CERS2, CERS4, CERS5, CERS6, CERT1, CETN2, CETN3, CFAP107, CFAP20, CFAP221, CFAP298, CFAP298-TCP10L, CFAP410,
CFAP418, CFAP58, CFAP68, CFAP95, CFAP96, CFAP97D1, CFAP99, CFB, CFDP1, CFL1, CFLAR, CGGBP1, CHAC1, CHAF1A, CHAMP1, CHCHD1, CHCHD10, CHCHD2, CHCHD5, CHCHD7, CHCT1, CHD1, CHD2, CHD3, CHD4,
CHD6, CHD8, CHD9, CHEK1, CHIC1, CHIC2, CHID1, CHKA, CHKB, CHLSN, CHM, CHMP1A, CHMP1B, CHMP3, CHMP4A, CHMP4C, CHMP5, CHST10, CHST2, CHST3, CHTOP, CHUK, CIAO2A, CIAPIN1, CIB2,
CIPC, CISD2, CISD3, CISH, CITED2, CITED4, CIZ1, CKAP2, CKLF, CKLF-CMTM1, CKS1B, CKS2, CLASP1, CLASP2, CLBA1, CLCC1, CLCF1, CLCN2, CLCN6, CLCN7, CLCNKB, CLDN12, CLDN7, CLDND1, CLHC1,
CLIC1, CLIC2, CLIC4, CLIP1, CLK1, CLK3, CLK4, CLN3, CLN8, CLNS1A, CLPB, CLPX, CLSPN, CLSTN3, CLTA, CLTC, CLTCL1, CLVS1, CMC4, CMPK1, CMSS1, CMTR2, CNBD2, CNBP, CNIH3,
CNN1, CNOT1, CNOT10, CNOT12, CNOT2, CNOT3, CNOT4, CNOT8, CNOT9, CNPPD1, CNPY2, CNPY3, CNPY4, CNRIP1, CNTD1, CNTRL, CNTROB, COA1, COA3, COA4, COA5, COA6, COG1, COG3, COG4,
COG6, COG8, COIL, COL16A1, COL6A5, COLGALT2, COMMD1, COMMD10, COMMD3, COMMD3-BMI1, COMMD4, COMMD5, COMMD9, COMT, COMTD1, COP1, COPA, COPB1, COPE, COPG1, COPS2, COPS3, COPS4, COPS5, COPS6,
COPS7A, COPZ1, COQ10B, COQ2, COQ3, COQ4, COQ5, COQ8A, COQ8B, COQ9, CORO1A, CORO7, COTL1, COX10, COX16, COX17, COX18, COX19, COX20, COX5A, COX5B, COX6A1, COX7A2, COX7B, COX7C,
COX8A, COXFA4, CPAP, CPEB2, CPEB3, CPEB4, CPLANE2, CPN2, CPNE1, CPOX, CPQ, CPS1, CPSF2, CPSF7, CRADD, CRAMP1, CRAT, CRBN, CREB1, CREB3, CREB3L4, CREB5, CREBL2, CRELD1, CREM,
CRKL, CRLF3, CRPPA, CRY1, CRY2, CRYAB, CRYBB1, CRYBG2, CRYL1, CRYZ, CS, CSE1L, CSF1, CSNK1A1, CSNK1D, CSNK1E, CSNK2A1, CSNK2B, CSPP1, CSRNP1, CSRP1, CSTF1, CSTF2, CSTF2T, CSTF3,
CTC1, CTCFL, CTDNEP1, CTDSP1, CTDSP2, CTDSPL2, CTF1, CTH, CTHRC1, CTIF, CTNNB1, CTNNBIP1, CTNND1, CTR9, CTSA, CTSC, CTSZ, CTTN, CTTNBP2, CUEDC2, CUL1, CUL2, CUL3, CUL4A, CUL4B,
CUL5, CUL7, CUL9, CUTA, CUX1, CWC15, CWC22, CWC25, CWC27, CWF19L1, CWF19L2, CXCL2, CXCL3, CXCL8, CXorf58, CXorf65, CYB561, CYB561A3, CYB5B, CYB5D2, CYB5R3, CYB5R5, CYBRD1, CYCS, CYP11A1,
CYP20A1, CYP26A1, CYP2R1, CYP4V2, CYP51A1, CYREN, CYRIA, CYTH1, CYTH2, CZIB, DAAM1, DAG1, DALRD3, DAP, DAP3, DAPK2, DARS2, DAXX, DAZAP1, DAZAP2, DBF4, DBF4B, DBP, DBR1, DBT,
DCAF11, DCAF12, DCAF13, DCAF15, DCAF16, DCAF17, DCAF4, DCAF6, DCAF7, DCAF8, DCAKD, DCBLD2, DCLRE1A, DCLRE1B, DCP1A, DCP1B, DCP2, DCPH1, DCPS, DCTD, DCTN2, DCTN4, DCTN5, DCTN6, DCTPP1,
DCUN1D2, DCUN1D3, DCUN1D5, DDAH2, DDB1, DDB2, DDIT3, DDIT4, DDOST, DDR1, DDR2, DDX1, DDX17, DDX19A, DDX19B, DDX21, DDX23, DDX28, DDX31, DDX39A, DDX39B, DDX3X, DDX42, DDX46, DDX49,
DDX5, DDX50, DDX51, DDX54, DDX55, DDX59, DDX6, DDX60L, DECR1, DEDD, DEFB133, DEGS1, DEK, DELE1, DENND1A, DENND1B, DENND3, DENND4A, DENND6B, DEPDC1B, DEPDC5, DERL2, DES, DESI1, DET1,
DFFA, DGAT2L6, DGCR2, DGCR8, DGKA, DGKD, DGKZ, DGLUCY, DGUOK, DHFR, DHFR2, DHPS, DHRS3, DHRSX, DHX15, DHX29, DHX33, DHX35, DHX36, DHX40, DHX8, DHX9, DIAPH3, DIDO1, DIP2A,
DIP2B, DIPK2A, DIS3L, DIS3L2, DIXDC1, DKC1, DKKL1, DLAT, DLD, DLEU1, DLG1, DLG2, DLG4, DLX1, DMAC2, DMC1, DMTF1, DMWD, DMXL2, DNA2, DNAAF10, DNAAF19, DNAAF5, DNAAF6, DNAH8,
DNAI7, DNAJA2, DNAJA3, DNAJB1, DNAJB12, DNAJB2, DNAJB4, DNAJB5, DNAJB6, DNAJB9, DNAJC10, DNAJC12, DNAJC13, DNAJC19, DNAJC2, DNAJC27, DNAJC3, DNAJC30, DNAJC7, DNAJC8, DNAL1, DNASE2, DNM1, DNMT3B, DNPH1,
DNTTIP2, DOCK11, DOCK4, DOCK6, DOCK8, DOCK9, DOHH, DOLK, DONSON, DOT1L, DPAGT1, DPCD, DPF2, DPH5, DPH6, DPM1, DPM3, DPP3, DPY19L3, DPY19L4, DPY30, DR1, DRAM1, DRAP1, DRC4,
DRC8, DRC9, DRG1, DRG2, DROSHA, DSCC1, DSCR4, DSCR8, DSE, DSG2, DSN1, DTD1, DTL, DTWD1, DTX3L, DTYMK, DUS1L, DUS3L, DUSP1, DUSP10, DUSP12, DUSP13B, DUSP16, DUSP19, DUSP21,
DVL3, DXO, DYNC1LI1, DYNC1LI2, DYNC2I2, DYNLL1, DYNLL2, DYNLT1, DYNLT2, DYNLT3, DYNLT4, DYRK1A, DYRK1B, DYRK2, DYRK4, DZIP3, E2F3, E2F6, E2F7, E2F8, EAF1, EAF2, EAPP, EBAG9, EBP,
ECE1, ECE2, ECH1, ECHDC1, ECHDC2, ECSIT, ECT2, EDC3, EDEM1, EDF1, EEA1, EED, EEF1A1, EEF1AKMT2, EEF1AKMT3, EEF1AKMT4, EEF1AKMT4-ECE2, EEF1B2, EEF1D, EEF1E1, EEF1E1-BLOC1S5, EEF1G, EEF2, EEF2K, EEFSEC,
EEIG1, EEIG2, EFCAB10, EFCAB11, EFCAB7, EFHB, EFHC1, EFHC2, EGLN2, EGLN3, EGR1, EGR3, EHD1, EHD4, EID1, EIF1, EIF1AD, EIF1B, EIF2A, EIF2AK3, EIF2B1, EIF2B3, EIF2B4, EIF2B5, EIF2D,
EIF2S1, EIF2S3, EIF3A, EIF3D, EIF3E, EIF3F, EIF3H, EIF3I, EIF3J, EIF3L, EIF3M, EIF4A1, EIF4A2, EIF4B, EIF4E, EIF4E2, EIF4EBP1, EIF4EBP2, EIF4G1, EIF4G2, EIF4G3, EIF4H, EIF5, EIF5A, EIF5B,
EIF6, EIPR1, ELAPOR2, ELAVL1, ELF1, ELF2, ELL, ELL2, ELOA, ELOB, ELOF1, ELOVL1, ELOVL5, ELOVL6, ELP1, ELP4, ELP5, EMC1, EMC10, EMC2, EMC3, EMC4, EMC6, EMC7, EME1,
EME2, EMG1, EMILIN1, EML2, EMP3, EMSY, ENDOD1, ENDOG, ENKUR, ENO1, ENO3, ENOPH1, ENPP3, ENSA, ENTPD6, ENTPD7, ENTR1, EOGT, EOLA2, EP300, EPB41, EPC1, EPC2, EPCAM, EPDR1,
EPHX2, EPM2A, EPM2AIP1, EPRS1, EPS8, EPS8L2, ERAL1, ERAP1, ERBIN, ERC1, ERCC1, ERCC2, ERCC3, ERCC5, ERCC6L, ERCC6L2, ERCC8, ERFL, ERH, ERI2, ERI3, ERICH6, ERLEC1, ERMAP, ERMARD,
ERMP1, ERP29, ERVK3-1, ESCO1, ESCO2, ESD, ESF1, ESPL1, ESR2, ESRRA, ESYT1, ESYT2, ETAA1, ETF1, ETFA, ETFB, ETFBKMT, ETFRF1, ETNK1, ETS2, ETV1, ETV2, ETV3, ETV6, EVI5,
EWSR1, EXD2, EXO1, EXOC3L4, EXOC4, EXOC5, EXOG, EXOSC10, EXOSC2, EXOSC4, EXOSC5, EXOSC8, EXOSC9, EXTL2, EZH2, EZR, F11R, F2RL3, F8, FAAP20, FADS1, FADS2, FAF1, FAF2, FAHD1,
FAIM, FAM114A1, FAM114A2, FAM117A, FAM117B, FAM120A, FAM120AOS, FAM124B, FAM135A, FAM149B1, FAM161B, FAM162A, FAM168A, FAM174A, FAM174B, FAM174C, FAM187A, FAM193B, FAM199X, FAM204A, FAM20B, FAM216A, FAM219B, FAM220A, FAM222B,
FAM227B, FAM228B, FAM229B, FAM234A, FAM32A, FAM3A, FAM53C, FAM76B, FAM78A, FAM89A, FAN1, FANCA, FANCC, FANCD2, FANCL, FANCM, FANK1, FAR2, FARS2, FARSA, FASN, FASTK, FASTKD2, FASTKD4, FASTKD5,
FAU, FAXDC2, FBL, FBN3, FBXL13, FBXL17, FBXL18, FBXL19, FBXL20, FBXL3, FBXL5, FBXO11, FBXO15, FBXO17, FBXO22, FBXO24, FBXO28, FBXO30, FBXO36, FBXO38, FBXO4, FBXO42, FBXO45, FBXO46, FBXO5,
FBXO7, FBXO8, FBXO9, FBXW2, FBXW4, FBXW5, FBXW7, FBXW8, FCF1, FCGR2A, FCHO2, FCHSD2, FCMR, FCRLA, FCRLB, FDPS, FDXR, FECH, FEM1A, FEM1B, FEM1C, FEN1, FER, FERMT3, FERRY3,
FGD2, FGD6, FGF21, FGFR1OP2, FGGY, FH, FHIP1B, FHL3, FIBP, FIG4, FIP1L1, FIS1, FIZ1, FKBP14, FKBP15, FKBP2, FKBP3, FKBP5, FKBPL, FKRP, FLAD1, FLCN, FLOT1, FLVCR1, FMC1,
FNBP4, FNDC11, FNDC3A, FNDC3B, FNDC4, FNDC8, FNIP1, FNIP2, FNTA, FOLR3, FOS, FOSL2, FOXA2, FOXA3, FOXH1, FOXJ3, FOXK2, FOXL2NB, FOXM1, FOXN2, FOXO3, FOXO4, FOXP1, FOXP4, FOXRED1,
FPR1, FRAT1, FREM1, FRG1, FRMD8, FRRS1, FRS3, FSAF1, FSD1, FSD1L, FTH1, FTL, FTSJ1, FTSJ3, FUBP1, FUBP3, FUCA1, FUCA2, FUNDC1, FUNDC2, FUOM, FUS, FUT1, FUT4, FUZ,
FXYD5, FYRD1, FZD1, FZD2, FZD9, FZR1, G0S2, G2E3, G3BP1, G3BP2, G6PC3, GAB2, GAB3, GABARAP, GABBR1, GABPA, GABPB1, GABPB2, GAD1, GADD45A, GADD45GIP1, GALC, GALK2, GALNT11, GALNT4,
GALNT5, GALNT7, GALNT8, GANAB, GANC, GAPDH, GAPVD1, GAR1, GARIN5A, GARRE1, GARS1, GART, GAS2, GAS2L1, GATA1, GATAD1, GATAD2B, GATB, GATC, GATM, GBA1, GBE1, GBF1, GCAT, GCDH,
GCFC2, GCHFR, GCK, GCKR, GCLM, GCN1, GCSH, GDA, GDE1, GDF11, GDF15, GDF5, GDF9, GDI2, GDPD5, GDPGP1, GEMIN6, GEMIN7, GEMIN8, GET1, GET3, GET4, GFI1B, GFM2, GFOD2,
GFPT1, GFY, GGA1, GGA2, GGA3, GGCT, GGCX, GGH, GGNBP2, GGT1, GHITM, GHRHR, GHRL, GID8, GIGYF2, GIN1, GINS1, GINS2, GINS3, GIPC2, GIPR, GIT2, GK, GLA, GLB1,
GLB1L, GLB1L2, GLG1, GLI1, GLMN, GLMP, GLO1, GLOD5, GLRX3, GLS, GLUD1, GLUL, GLYCTK, GLYR1, GM2A, GMCL1, GMDS, GMEB1, GMEB2, GMFB, GMNN, GMPPA, GMPR, GMPS, GNA13,
GNA15, GNAI3, GNAQ, GNAS, GNAT2, GNB1L, GNG4, GNG5, GNGT1, GNL1, GNL3L, GNPAT, GNPDA1, GNPDA2, GOLGA2, GOLGA3, GOLGA4, GOLGA5, GOLGA8B, GOLIM4, GOLM2, GOLPH3, GOLPH3L, GOLT1B, GON4L,
GON7, GOPC, GORAB, GORASP2, GOSR1, GOSR2, GOT1, GOT2, GP1BB, GP6, GPALPP1, GPANK1, GPATCH1, GPATCH3, GPATCH4, GPATCH8, GPBP1, GPBP1L1, GPCPD1, GPKOW, GPLD1, GPN1, GPN3, GPR107, GPR108,
GPR137, GPR146, GPR155, GPR176, GPR19, GPR3, GPRC5C, GPS2, GPSM1, GPSM3, GPT2, GRAP2, GRIPAP1, GRK3, GRPEL2, GSDMD, GSE1, GSK3A, GSK3B, GSPT1, GSPT2, GSR, GSS, GSTA4, GSTCD,
GSTP1, GTF2A1, GTF2B, GTF2E1, GTF2F1, GTF2F2, GTF2H1, GTF2H2C, GTF2H3, GTF2H4, GTF2I, GTF3A, GTF3C1, GTF3C2, GTF3C3, GTF3C5, GTF3C6, GTPBP1, GTPBP10, GTPBP2, GTPBP3, GTPBP8, GTSE1, GTSF1, GUCD1,
GUK1, GULP1, GXYLT1, GXYLT2, GYPC, GYS1, GZF1, H1-0, H1-2, H1-3, H1-4, H2AC11, H2AC12, H2AC20, H2AC21, H2AC25, H2AC4, H2AC6, H2AC7, H2AZ1, H2AZ2, H2BC11, H2BC12, H2BC13, H2BC15,
H2BC17, H2BC21, H2BC26, H2BC4, H2BC5, H2BC9, H3-3A, H3C1, H3C15, H4C1, HACD2, HACD3, HACL1, HADHA, HADHB, HAGH, HAPLN2, HAPSTR1, HARBI1, HARS2, HASPIN, HAT1, HAUS2, HAUS4, HAUS5,
HAUS8, HAVCR2, HBD, HBG2, HBP1, HBS1L, HCFC1, HCFC1R1, HCLS1, HDAC1, HDAC2, HDAC4, HDAC5, HDAC6, HDAC7, HDAC8, HDDC2, HDGF, HDGFL2, HDHD2, HDLBP, HEATR5A, HECTD1, HECTD2, HECTD3,
HECTD4, HELB, HELQ, HEMGN, HEMK2, HEPH, HERC1, HERPUD1, HES1, HES4, HEXIM1, HEXIM2, HEY1, HFM1, HIBADH, HIBCH, HIGD2A, HIGD2B, HIKESHI, HILPDA, HINFP, HINT1, HINT3, HIP1, HIP1R,
HIPK1, HIRA, HIRIP3, HIVEP1, HJURP, HJV, HK2, HKDC1, HLA-DMA, HLA-DMB, HLCS, HLTF, HM13, HMBOX1, HMG20A, HMGA1, HMGB1, HMGB2, HMGCL, HMGCR, HMGCS1, HMGN1, HMGN2, HMGN4, HMGN5,
HMGXB3, HMGXB4, HMMR, HMOX2, HNMT, HNRNPA0, HNRNPA1, HNRNPA2B1, HNRNPA3, HNRNPAB, HNRNPC, HNRNPD, HNRNPDL, HNRNPF, HNRNPH1, HNRNPH2, HNRNPH3, HNRNPK, HNRNPL, HNRNPLL, HNRNPM, HNRNPR, HNRNPU, HNRNPUL1, HNRNPUL2,
HNRNPUL2-BSCL2, HOMER1, HOOK2, HOOK3, HOXB2, HOXB3, HOXB4, HOXB6, HOXB9, HP1BP3, HPCAL1, HPS4, HPS5, HRC, HS2ST1, HSCB, HSD17B10, HSD17B11, HSD17B6, HSD17B8, HSDL2, HSF2BP, HSP90AA1, HSP90AB1, HSP90B1,
HSPA13, HSPA14, HSPA1A, HSPA1B, HSPA1L, HSPA4, HSPA5, HSPA6, HSPA8, HSPA9, HSPBAP1, HSPBP1, HSPD1, HSPE1, HSPE1-MOB4, HSPG2, HSPH1, HTATIP2, HTATSF1, HTRA2, HUS1, HYAL3, HYCC2, HYI, IARS1,
IARS2, IBA57, IBTK, ICA1, ICAM1, ICAM5, ICE2, ICMT, ID1, ID2, IDH1, IDH3B, IDH3G, IDI1, IDNK, IER2, IER5, IFI27L1, IFIT3, IFITM1, IFITM2, IFITM3, IFNAR1, IFRD1, IFT22,
IFT25, IFT46, IFT56, IFT70B, IFT74, IFT80, IGF2BP1, IGF2BP2, IGF2BP3, IGF2R, IGHMBP2, IGSF1, IKBKG, IKZF4, IKZF5, IL10RA, IL15RA, IL18RAP, IL1R1, IL20RB, IL23A, IL2RG, IL40, IL4I1, IL5,
IL5RA, IL6, IL6ST, ILF2, ILF3, ILRUN, IMMP1L, IMMT, IMP4, IMPA1, IMPA2, IMPACT, INAFM1, ING1, ING3, ING4, ING5, INHA, INHBE, INKA2, INO80, INO80B, INO80B-WBP1, INO80C, INO80D,
INO80E, INPP5B, INPP5D, INPP5F, INPPL1, INSIG1, INTS10, INTS13, INTS14, INTS2, INTS3, INTS4, INTS5, INTS6, INTS6L, INTS7, INTS9, INTU, IP6K1, IP6K2, IPMK, IPO11, IPO4, IPO7, IPO8,
IPO9, IPPK, IQANK1, IQCH, IQGAP2, IQSEC1, IRAK1, IRAK1BP1, IREB2, IRF2, IRF2BP1, IRF2BP2, IRF2BPL, IRF6, ISCA1, ISCA2, ISCU, ISG15, ISL2, ISLR2, ISOC2, IST1, ISY1, ITFG1, ITGA2B,
ITGA5, ITGA7, ITGAE, ITGAV, ITGB1BP1, ITGB3BP, ITGB7, ITK, ITM2C, ITPK1, ITPRID2, ITPRIP, ITPRIPL2, ITSN2, IVNS1ABP, IWS1, IZUMO1, JADE1, JADE2, JAK2, JARID2, JDP2, JMJD6, JMY, JPT2,
JRK, JSRP1, JTB, JUN, JUNB, JUND, KANK2, KANSL1, KANSL2, KANSL3, KARS1, KASH5, KAT2B, KAT5, KAT6A, KAT6B, KAT7, KATNAL1, KATNB1, KAZALD1, KBTBD2, KBTBD3, KBTBD4, KBTBD6, KBTBD8,
KCMF1, KCNA6, KCNC3, KCNE3, KCNH2, KCNJ4, KCNJ6, KCNK1, KCNK6, KCNMB3, KCNN4, KCTD10, KCTD11, KCTD15, KCTD16, KCTD19, KCTD20, KCTD3, KCTD5, KCTD7, KCTD9, KDELR1, KDM1A, KDM1B, KDM2A,
KDM2B, KDM3A, KDM4C, KDM4D, KDM5A, KDM5B, KDM5C, KDM5D, KDM6A, KDM6B, KDM7A, KEAP1, KEL, KHDC1, KHDC4, KHDRBS1, KHNYN, KHSRP, KIAA0319L, KIAA0586, KIAA1143, KIAA1586, KIAA1958, KIAA2013, KIDINS220,
KIF11, KIF13A, KIF13B, KIF14, KIF15, KIF16B, KIF18A, KIF20A, KIF20B, KIF22, KIF2A, KIF2C, KIF5A, KIF5B, KIFBP, KIFC1, KIFC3, KIN, KISS1R, KLC1, KLF1, KLF10, KLF13, KLF16, KLF3,
KLF6, KLF7, KLF9, KLHDC1, KLHDC10, KLHDC4, KLHDC7B, KLHDC9, KLHL11, KLHL12, KLHL18, KLHL20, KLHL21, KLHL22, KLHL24, KLHL27, KLHL32, KLHL6, KLHL8, KLK13, KLK15, KLLN, KLRG1, KMO, KMT2A,
KMT2C, KMT2D, KMT2E, KMT5A, KMT5B, KMT5C, KNL1, KNTC1, KPNA1, KPNA2, KPNA4, KPNA5, KPNA6, KPNB1, KPTN, KRABD5, KRCC1, KRIT1, KRR1, KRT10-AS1, KRT18, KRT19, KRT8, KRTCAP2, KXD1,
KYAT1, KYAT3, L3MBTL2, L3MBTL3, LACTB, LACTB2, LAGE3, LAMP1, LAMTOR1, LAMTOR2, LAMTOR4, LAMTOR5, LANCL1, LANCL2, LAPTM4A, LAPTM5, LARP1, LARP1B, LARP4, LARP7, LARS1, LARS2, LAS1L, LATS1, LBH,
LBHD1, LBR, LBX2, LCA5, LCA5L, LCLAT1, LCMT2, LCOR, LCORL, LDAH, LDB1, LDHA, LDHB, LDLR, LEF1, LEKR1, LEMD1, LEMD2, LEMD3, LENG8, LEO1, LEPR, LEPROT, LEPROTL1, LETM2,
LETMD1, LGALS8, LHFPL2, LHPP, LIAS, LIG3, LIG4, LIMA1, LIMS1, LIN28B, LIN52, LIN54, LIN7C, LIN9, LINC02961, LINC03040, LIPC, LIPE, LLPH, LMAN2, LMBR1, LMBRD1, LMF2, LMLN, LMNA,
LMNB1, LMO2, LMO4, LMTK2, LNP1, LNPEP, LNPK, LOC112694756, LOC441493, LOC645967, LOC730098, LPAR5, LPCAT4, LPIN2, LPIN3, LPXN, LRBA, LRCH3, LRCH4, LRFN3, LRFN4, LRG1, LRIF1, LRIG2, LRP10,
LRP2BP, LRP6, LRPAP1, LRPPRC, LRR1, LRRC27, LRRC28, LRRC36, LRRC37A3, LRRC37B, LRRC40, LRRC41, LRRC46, LRRC47, LRRC57, LRRC58, LRRC61, LRRC63, LRRC8A, LRRC8B, LRRCC1, LRRFIP2, LRSAM1, LSG1, LSM1,
LSM10, LSM12, LSM14A, LSM4, LSM5, LSM7, LSM8, LSR, LTAP1, LTN1, LTV1, LUC7L2, LUC7L3, LYL1, LYN, LYPLA2, LYPLAL1, LYRM1, LYRM4, LYRM7, LYSMD3, LYSMD4, LZIC, LZTR1, MACC1,
MACO1, MACROH2A1, MAD2L1, MAD2L1BP, MADCAM1, MADD, MAEA, MAF1, MAGEA8, MAGEB2, MAGEC1, MAGEC2, MAGIX, MAGOH, MAGOHB, MAGT1, MAIP1, MAK16, MALSU1, MAMDC4, MAML3, MAN1A1, MAN1A2, MAN2A1, MAN2A2,
MAN2C1, MANBAL, MANEA, MANF, MAP1A, MAP1B, MAP1LC3B, MAP1LC3B2, MAP2K1, MAP2K5, MAP3K12, MAP3K4, MAP3K5, MAP3K6, MAP3K7, MAP4, MAP4K4, MAP4K5, MAP7D1, MAPDA, MAPK1, MAPK13, MAPK14, MAPK1IP1L, MAPK3,
MAPK6, MAPK7, MAPKAPK3, MAPRE1, MARCHF3, MARCHF5, MARCHF6, MARCHF7, MARCHF8, MARF1, MARK3, MARK4, MARS2, MARVELD1, MASP2, MASTL, MAT2A, MATCAP2, MATR3, MAU2, MAZ, MBD1, MBD4, MBD5, MBD6,
MBIP, MBLAC1, MBNL1, MBOAT1, MBOAT2, MBOAT7, MBTPS1, MBTPS2, MCAM, MCAT, MCCC2, MCEE, MCF2L2, MCFD2, MCL1, MCM2, MCM3, MCM4, MCM5, MCM9, MCMBP, MCOLN1, MCPH1, MCRIP1, MCRIP2,
MCRS1, MCUR1, MDC1, MDH1, MDH1B, MDH2, MDK, MDM2, MDM4, MDN1, MDP1, ME1, MEA1, MEAF6, MECOM, MECR, MED1, MED12, MED13, MED13L, MED14, MED17, MED18, MED19, MED20,
MED21, MED22, MED23, MED24, MED25, MED27, MED28, MED29, MED31, MED4, MED6, MED8, MEF2A, MEF2B, MEF2C, MEF2D, MEIOSIN, MEIS1, MEIS2, MEMO1, MEPCE, MEPE, MESD, MET, METAP1,
METAP2, METTL1, METTL13, METTL14, METTL15, METTL16, METTL17, METTL18, METTL21A, METTL22, METTL23, METTL25, METTL25B, METTL2B, METTL3, METTL4, METTL6, METTL8, MEX3B, MFAP1, MFAP3, MFF, MFN1, MFN2, MFSD2B,
MGAT1, MGAT2, MGAT3, MGAT4B, MGAT5B, MGME1, MGRN1, MGST2, MGST3, MIA3, MIB2, MICALL1, MICALL2, MICOS10, MICOS10-NBL1, MICU1, MICU2, MID1IP1, MIDN, MIEF1, MIF, MIGA1, MINDY1, MINDY2, MINDY3,
MINDY4, MINPP1, MIOS, MIP, MIPOL1, MIS12, MIS18A, MISO1, MITD1, MIX23, MKKS, MKLN1, MKRN1, MKRN2, MKRN3, MKS1, MLEC, MLF2, MLH1, MLKL, MLLT10, MLLT11, MLLT6, MLX, MLXIP,
MLXIPL, MMACHC, MMADHC, MME, MMP11, MMP15, MMRN2, MMS22L, MMUT, MNAT1, MNT, MOB1B, MOB4, MOCOS, MOCS3, MON1A, MON2, MORF4L1, MORF4L2, MORN4, MOV10, MPC2, MPDU1, MPHOSPH10, MPHOSPH8,
MPI, MPLKIP, MPND, MPP1, MPZL3, MR1, MRFAP1, MRFAP1L1, MRGBP, MRM1, MRM2, MRM3, MRPL1, MRPL13, MRPL15, MRPL16, MRPL17, MRPL18, MRPL19, MRPL20, MRPL21, MRPL22, MRPL24, MRPL27, MRPL3,
MRPL30, MRPL32, MRPL35, MRPL36, MRPL37, MRPL38, MRPL39, MRPL4, MRPL40, MRPL42, MRPL43, MRPL44, MRPL46, MRPL47, MRPL48, MRPL49, MRPL50, MRPL51, MRPL52, MRPL53, MRPL54, MRPL57, MRPL58, MRPL9, MRPS10,
MRPS11, MRPS12, MRPS14, MRPS15, MRPS16, MRPS18A, MRPS18B, MRPS18C, MRPS2, MRPS21, MRPS27, MRPS28, MRPS30, MRPS34, MRPS35, MRPS7, MRRF, MRTFA, MRTO4, MSANTD2, MSANTD3, MSH2, MSH3, MSH5, MSH6,
MSL1, MSL2, MSLNL, MSMO1, MSMP, MST1R, MT2A, MTA1, MTA2, MTA3, MTBP, MTCH1, MTCH2, MTCP1, MTDH, MTERF2, MTERF3, MTERF4, MTF1, MTF2, MTFP1, MTFR1, MTFR1L, MTFR2, MTG2,
MTHFD2, MTHFD2L, MTHFR, MTHFS, MTIF2, MTLN, MTMR12, MTMR14, MTMR2, MTMR3, MTMR4, MTMR9, MTPAP, MTPN, MTR, MTREX, MTRF1L, MTTP, MTX1, MTX2, MUC1, MUC12, MUL1, MUS81, MUTYH,
MVK, MXD3, MYB, MYBBP1A, MYC, MYCBP2, MYD88, MYDGF, MYH9, MYL12A, MYL12B, MYL4, MYL6, MYL6B, MYLIP, MYLK3, MYNN, MYO18B, MYO19, MYO9B, MYSM1, MZF1, MZT2A, MZT2B, N4BP1

Transcription factor: NFRKB (nuclear factor related to kappaB binding protein)
